GO term: pentose biosynthetic process
Species: Rattus norvegicus
Database: Gene Ontology annotations
Description: The chemical reactions and pathways resulting in the formation of a pentose, any monosaccharide with a chain of five carbon atoms in the molecule.
Identifier: GO:0019322
Synonyms: pentose anabolism; pentose biosynthesis; pentose formation; pentose synthesis
Parent terms: is a pentose metabolic process; is a monosaccharide biosynthetic process
Aspect: biological process
Evidence codes: IEA electronic annotation; ISO sequence orthology

Genes annotated directly (2):
- G6pd (glucose-6-phosphate dehydrogenase): acts upstream of or within, ISO | involved in, IEA; ISO
- Pgd (phosphogluconate dehydrogenase): acts upstream of or within, ISO
